# PF-3409409

Organism: Homo sapiens
Source: Probes & Drugs

Targets (7):
- SLC6A4 (solute carrier family 6 member 4): cellular pActivity 6.65
- SLC6A3 (solute carrier family 6 member 3): cellular pActivity 5.64
- SLC6A2 (solute carrier family 6 member 2): cellular pActivity 8.41
- CYP3A4 (cytochrome P450 family 3 subfamily A member 4): biochemical pActivity 4.66
- CHRM4 (cholinergic receptor muscarinic 4): biochemical pActivity 5.37
- CHRM5 (cholinergic receptor muscarinic 5): biochemical pActivity 5.75
- CYP2D6 (cytochrome P450 family 2 subfamily D member 6 (gene/pseudogene)): biochemical pActivity 4.82
